Gene set: MP:0004794 increased anti-nuclear antigen antibody level
Species: Mus musculus
Database: Enrichr library MGI Mammalian Phenotype 2017
Set type: genes associated with a phenotype

Genes (40):
Apoe Bhlhe40 C1qa C4a Cd1d1 Cdkn1a Def6 Dnase1 Fasl Fas Fbn1 Fen1 Gpr132 Gpx7 Ikzf3 Il12rb2 Il2rb Il6st Jak1 Lat Lyn Mir210 Nfe2l2 Nfkbia Plcl2
Polb Prkcd Rasgrp1 Ro60 Scara5 Scarf1 Sirt1 Lat2 Syt7 Tank Tcra Tlr8 Tnfrsf13b Tnip1 Tusc2
